Organism: Caenorhabditis elegans
Source: WormBase anatomy annotations

Genes expressed here (78):
- acc-2 (Acetylcholine-gated chloride channel subunit acc-2): WBPaper00060815
- ace-2 (Carboxylic ester hydrolase): WBPaper00006040
- acr-15 (Acetylcholine receptor subunit alpha-type acr-15): WBPaper00028761
- acr-2 (Acetylcholine receptor subunit beta-type acr-2): WBPaper00035548
- acr-5 (Acetylcholine receptor subunit alpha-type acr-5): WBPaper00060815
- arrd-4 (Arrestin C-terminal-like domain-containing protein): WBPaper00060815 | enriched, WBPaper00065841
- asic-1 (Degenerin-like protein asic-1): WBPaper00032385; WBPaper00064563
- C15C8.4 (Alpha-2-macroglobulin RAP C-terminal domain-containing protein): uncertain, WBPaper00060815
- cam-1 (Tyrosine-protein kinase receptor cam-1): WBPaper00003851; WBPaper00053172
- ceh-14 (LIM/homeobox protein ceh-14): WBPaper00003981; WBPaper00042307; WBPaper00060123; 1 more | enriched, WBPaper00065841
- ceh-43 (Homeobox domain-containing protein;Homeobox protein ceh-43): WBPaper00004947; WBPaper00060123 | enriched, WBPaper00065841
- ceh-5 (Homeobox protein ceh-5): WBPaper00059932
- ceh-9 (Homeobox protein ceh-9): uncertain, WBPaper00060815
- chdp-1 (Calponin homology domain-containing protein): WBPaper00049835
- coq-8 (Atypical kinase coq-8, mitochondrial): WBPaper00027036
- dcar-1 (G-protein coupled receptors family 1 profile domain-containing protein): WBPaper00040441; WBPaper00045575
- del-9 (DEgenerin Like): WBPaper00064653
- dgn-1 (Dystroglycan 1): WBPaper00040693 | enriched, WBPaper00065841
- dkf-1 (Serine/threonine-protein kinase dkf-1): WBPaper00027322
- dkf-2 (Serine/threonine-protein kinase dkf-2): WBPaper00035080
- dop-1 (Dopamine receptor 1): WBPaper00006180
- dop-6 (G-protein coupled receptors family 1 profile domain-containing protein): WBPaper00050525; WBPaper00060815
- eat-4 (Major facilitator superfamily (MFS) profile domain-containing protein;putative vesicular glutamate transporter eat-4): WBPaper00044482; WBPaper00060815
- egl-47 (putative G-protein coupled receptor egl-47): WBPaper00024411 | enriched, WBPaper00065841
- flp-26 (GGAGEPLAFSPDMLSLRF-amide): WBPaper00060815 | enriched, WBPaper00065841
- fmi-1 (Cadherin EGF LAG seven-pass G-type receptor fmi-1): WBPaper00037648; WBPaper00041941 | enriched, WBPaper00065841
- frpr-18 (FMRFamide peptide receptor frpr-18): WBPaper00050063
- gcy-12 (Receptor-type guanylate cyclase gcy-12): WBPaper00048635
- glr-1 (Glutamate receptor 1): WBPaper00004567; WBPaper00002308; WBPaper00002309
- glr-5 (GLutamate Receptor family (AMPA)): WBPaper00004567
- gpa-11 (Guanine nucleotide-binding protein alpha-11 subunit): enriched, WBPaper00065841 | uncertain, WBPaper00060815
- gpa-14 (Guanine nucleotide-binding protein alpha-14 subunit): WBPaper00003465 | enriched, WBPaper00065841
- gpa-18 (G Protein, Alpha subunit): WBPaper00060815
- gpa-9 (Guanine nucleotide-binding protein alpha-9 subunit): WBPaper00003465
- hlh-14 (Helix-loop-helix protein 14): WBPaper00006354; WBPaper00039776
- inx-19 (Innexin-19): WBPaper00029404; WBPaper00041675
- irx-1 (Putative iroquois-class homeodomain protein irx-1): WBPaper00060123 | enriched, WBPaper00065841
- lgc-57 (Glycine receptor subunit beta-type 4): WBPaper00015370; WBPaper00060815
- lin-11 (Protein lin-11): WBPaper00003025; WBPaper00004906; WBPaper00060123; 1 more | enriched, WBPaper00065841
- lin-41 (Protein lin-41): WBPaper00061922
- lips-7 (LIPaSe related;Triacylglycerol lipase): uncertain, WBPaper00046138
- mir-124 (ncRNA): WBPaper00035973
- mir-234 (ncRNA): WBPaper00056892
- mpz-1 (PDZ domain-containing protein): WBPaper00028370
- nhr-83 (pseudo): WBPaper00003754
- nlp-17 (Neuropeptide-Like Protein): WBPaper00065568 | enriched, WBPaper00065841
- nmgp-1 (Neuronal Membrane GlycoProtein): WBPaper00062210
- npr-11 (Putative neuropeptide Y receptor 11): WBPaper00059878 | enriched, WBPaper00065841
- npr-17 (putative G-protein coupled receptor C06G4.5): WBPaper00036369
- npr-2 (G-protein coupled receptors family 1 profile domain-containing protein): WBPaper00046166 | enriched, WBPaper00065841
- ntr-1 (G-protein coupled receptors family 1 profile domain-containing protein;Nematocin receptor 1): WBPaper00041684
- ntr-2 (Nematocin receptor 2): WBPaper00041684 | enriched, WBPaper00065841
- pax-3 (Paired box protein 3 homolog): WBPaper00049356
- pdfr-1 (Calcitonin receptor-like protein 1): uncertain, WBPaper00041718
- pxn-2 (Peroxidasin homolog pxn-2): WBPaper00037647 | enriched, WBPaper00065841
- qui-1 (Protein qui-1): WBPaper00006481; WBPaper00062520
- sax-3 (Protein sax-3): WBPaper00002997; WBPaper00060815
- ser-1 (G-protein coupled receptors family 1 profile domain-containing protein): WBPaper00028900
- ser-3 (G-protein coupled receptors family 1 profile domain-containing protein): WBPaper00028562
- snet-1 (Protein snet-1): WBPaper00037677 | enriched, WBPaper00065841
- snf-11 (Transporter): WBPaper00024600
- sra-6 (Serpentine receptor class alpha-6): WBPaper00002314; WBPaper00005633; WBPaper00050713; 1 more | enriched, WBPaper00065841
- sre-4 (Serpentine Receptor, class E (Epsilon)): WBPaper00053510 | enriched, WBPaper00065841
- srg-32 (Serpentine receptor class gamma): WBPaper00053510; WBPaper00060815 | enriched, WBPaper00065841
- srh-277 (Serpentine Receptor, class H): WBPaper00053510 | enriched, WBPaper00065841
- sri-1 (Serpentine Receptor, class H): WBPaper00053510
- sru-17 (Serpentine Receptor, class U): WBPaper00053510 | enriched, WBPaper00065841
- srv-32 (G-protein coupled receptors family 1 profile domain-containing protein): WBPaper00053510; WBPaper00060815
- str-84 (Serpentine receptor class r-10): WBPaper00053510
- ugt-50 (Putative UDP-glucuronosyltransferase ugt-50;UDP-glucuronosyltransferase;glucuronosyltransferase): WBPaper00024994
- uig-1 (PH domain-containing protein;Protein vav): WBPaper00056704
- unc-36 (Voltage-dependent calcium channel unc-36): WBPaper00027747
- unc-53 (Adapter protein unc-53;Calponin-homology (CH) domain-containing protein): WBPaper00005353
- unc-6 (Netrin unc-6): WBPaper00002378
- unc-73 (CRAL-TRIO domain-containing protein;DH domain-containing protein;Rho guanine nucleotide exchange factor 26;Triple functional domain protein): WBPaper00026785
- vab-15 (Homeobox protein vab-15): WBPaper00060123 | uncertain, WBPaper00029055
- zag-1 (Zinc finger E-box-binding homeobox protein zag-1): WBPaper00055360; WBPaper00060123
- zig-5 (Zwei Ig domain protein zig-5): WBPaper00005064 | enriched, WBPaper00065841

Genes expressed here: WBPaper00034741 (5):
inx-13, inx-7, unc-7, inx-3, unc-9

Genes expressed here: WBPaper00060123 (15):
- ceh-74 (Homeobox domain-containing protein)
- ceh-41 (Homeobox domain-containing protein)
- ceh-48 (One cut domain family member)
- ceh-44 (Homeobox protein cut-like ceh-44)
- ceh-21 (Homeobox protein ceh-21)
- ceh-39 (Homeobox protein ceh-39)
- ceh-89 (Homeodomain-only protein)
- ceh-88 (Homeobox domain-containing protein)
- ceh-100 (Homeobox domain-containing protein)
- ceh-30 (Homeobox protein ceh-30)
- ceh-82 (Homeobox domain-containing protein)
- ceh-38 (Homeobox protein ceh-38;One cut domain family member)
- ceh-18 (Homeobox protein ceh-18;POU domain protein)
- ceh-58 (Homeobox domain-containing protein)
- pros-1 (Homeobox protein prospero homolog 1)

Genes expressed here: enriched, WBPaper00065841 (177):
acr-19, acr-23, apt-9, atln-2, B0198.3, B0207.10, B0393.7, best-23, C02G6.1, C10B5.3, C15H9.3, C16D9.9, C34F6.11, C37C3.11, C39B10.1, C44B12.6, C50F4.9, C56G2.4, clc-27, clec-221, cnd-1, cyp-25A5, D1054.9, dgk-5, dhs-16,
efn-2, egl-6, F14D7.4, F15H10.7, F16G10.15, F17C11.13, F20D6.8, F22F4.4, F22H10.6, F44F4.10, F45F2.9, F48C5.2, F53B2.10, F55B11.4, F55G11.1, F55G7.3, F56F3.7, F57C9.6, F58H1.7, famk-1, flp-24, flp-5, frpr-7, frpr-8, frpr-9,
gcy-29, gnrr-1, grl-7, gtnt-18, H35B03.1, his-70, hot-2, hot-7, hum-5, ins-30, K02D3.1, K02F2.5, K06H7.1, K06H7.8, K08B12.1, K08C7.1, K10C9.1, kqt-1, lgc-12, lgc-49, M03F8.6, mboa-1, mbr-1, mec-8, mgl-1,
msa-1, ncs-6, neto-1, nlp-10, nlp-101, nlp-21, nlp-36, nlp-41, nlp-50, nlp-55, nlp-61, nlp-68, nlp-8, nlp-89, npr-20, npr-26, nssp-13, nssp-18, nssp-23, nssp-30, nssp-32, nssp-34, nssp-39, nssp-48, nssp-64,
nssp-81, nssp-86, pbo-6, pdf-2, prx-3, R05G6.1, R07A4.2, R07B1.5, R11G1.7, R13H7.2, rga-6, rpi-1, scrm-2, seld-1, set-15, shk-1, spi-3, spv-1, sra-10, sra-5, srab-14, srbc-19, srd-33, srd-8, sre-14,
sre-22, sre-3, srh-59, srh-68, srh-69, srj-7, sro-1, sru-18, sru-39, sru-47, srx-45, sulp-1, swt-2, T01B6.1, T02D1.4, T05C1.2, T05H10.8, T06A10.106, T19D7.5, T20B3.14, tag-191, tbc-16, tkr-2, trhr-1, trp-2,
twk-13, twk-17, twk-8, twk-9, tyra-3, ugt-59, ule-3, Y113G7B.11, Y17G7B.22, Y18H1A.18, Y32H12A.1, Y43F8B.20, Y45F10D.15, Y47A7.2, Y48C3A.5, Y50D4B.6, Y54E2A.10, Y62H9A.14, Y65B4A.2, Y6E2A.5, Y77E11A.16, ZC21.6, ZC581.9, ZK1053.1, ZK1053.6,
ZK742.6, znf-474

Structure: PVQL
Interneuron, projects along ventral cord to ring
Identifier: WBbt:0004076
Parent terms: is a lumbar left ganglion neuron; is a PVQ
